Organism: Homo sapiens
Source: Enrichr library Rummagene signatures
Set type: gene sets mined from supplementary tables of open-access papers
Resource: https://rummagene.com/

Labelled up (36):
- RAC3 (Rac family small GTPase 3)
- HSP90AA4P (heat shock protein 90 alpha family class A member 4, pseudogene)
- MMP9 (matrix metallopeptidase 9)
- JUP (junction plakoglobin)
- HLA-DRB4 (major histocompatibility complex, class II, DR beta 4)
- ICAM1 (intercellular adhesion molecule 1)
- HMOX1 (heme oxygenase 1)
- VCAM1 (vascular cell adhesion molecule 1)
- PDGFA (platelet derived growth factor subunit A)
- EMD (emerin)
- SDC4 (syndecan 4)
- HSP90AA1 (heat shock protein 90 alpha family class A member 1)
- FAM131A (family with sequence similarity 131 member A)
- NFKB1 (nuclear factor kappa B subunit 1)
- NFE2L2 (NFE2 like bZIP transcription factor 2)
- HLA-DRB5 (major histocompatibility complex, class II, DR beta 5)
- IFNG (interferon gamma)
- SRC (SRC proto-oncogene, non-receptor tyrosine kinase)
- RSPH10B2 (radial spoke head 10 homolog B2)
- HLA-DQA1 (major histocompatibility complex, class II, DQ alpha 1)
- GSTT1 (glutathione S-transferase theta 1)
- SQSTM1 (sequestosome 1)
- HLA-DQA2 (major histocompatibility complex, class II, DQ alpha 2)
- TGFB1 (transforming growth factor beta 1)
- SLC38A12 (solute carrier family 38 member 12)
- HLA-DOA (major histocompatibility complex, class II, DO alpha)
- ABL1 (ABL proto-oncogene 1, non-receptor tyrosine kinase)
- HLA-DRB3 (major histocompatibility complex, class II, DR beta 3)
- VEGFA (vascular endothelial growth factor A)
- TNF (tumor necrosis factor)
- LMNA (lamin A/C)
- PHLDB2 (pleckstrin homology like domain family B member 2)
- HLA-DRB1 (major histocompatibility complex, class II, DR beta 1)
- MAPK7 (mitogen-activated protein kinase 7)
- RSPH10B (radial spoke head 10 homolog B)
- CASP9 (caspase 9)

Set: PMC7083894-41598 2020 61903 MOESM1 ESM.docx-4-Table S5 36 Up Regulated DEGs Related To Cardiovascular Diseases In STEMI Patients Gene Symbol Ensembl ID Gene Name Log2 Fold Change P Value
Study: PMC7083894
